# ZNF45 (zinc finger protein 45)

Organism: Homo sapiens
Source: ChEA3 tissue library, urinary
Content: genes co-expressed with the factor in samples of this tissue

Co-expressed genes (300):
ZNF227, ZNF155, ZNF221, ZNF607, ZNF30, KLHL15, TASOR2, RFX6, ZFP30, TBX18, ZNF507, ZNF711, RLIM, CCNT1, UBA2, ZNF146, ZNF222, ZNF226, TLX1, DCP2, NUP58, FANCM, SACS, IRS4, ZNF420,
NUP155, AC005307.3, ZDBF2, ZNF569, NCR3LG1, RIF1, DPY19L3, MRPS30, ZNF749, TRIM9, SYT9, SMG8, SLFN11, ZNF543, ZNF180, SLC30A10, SCML1, CHD8, PANK3, TMEM170B, ZNF181, LONRF2, XPO4, RNGTT, RBM15,
CCSAP, CHML, URB2, FBXL21P, COCH, TMPO, FAXC, ZNF529, ZNF260, NSD1, ZNF461, NOP56, KBTBD6, YTHDC2, RFC3, BRIP1, SLC35F1, BEND4, ERI2, ZNF234, BRCA2, RP6-24A23.6, LSM11, NPTX1, SLF1,
SUV39H2, ZNF594, ADNP2, PM20D2, GPR63, KLHL11, AARS2, RBM12, RP11-536P16.5, RBAK, MDN1, EPHA7, TICRR, ZBTB33, PDCD11, RABEP1, ASCC3, PRKDC, ZNF614, FANCB, FBXO28, SOCS4, NOL11, ZNF224, JADE3,
ZBTB39, KRR1, BLM, HASPIN, FIGNL1, SPEN, ZNF536, LIG3, HEATR6, SMIM13, GTF3C4, ANAPC1, MTMR7, ICE1, VWDE, SMAD5, RTTN, NOL4, USP9X, EDRF1, FRMPD4, ADGRV1, TRMT11, DOP1A, ESPL1,
UTP20, ZNF8-ERVK3-1, ZNF678, RAD1, CENPF, GTF3C3, RBM12B, ALG10B, MSH6, AC084219.2, TLX3, SENP3-EIF4A1, ADAMTS20, LINC02693, ABCB10, KIF23, POLR1B, SRSF1, DICER1, KPNB1, KDM5C, RANBP2, TOP3A, GCN1, SRSF2,
KNL1, MYBBP1A, PHIP, MED12L, ATAD2, WDR36, ZNF235, BMI1, SMC1A, EXOC8, FANCI, GTF3C1, PRPF8, CREBZF, CCP110, ZBED4, RASL10B, MAP3K7, TSR1, PMCH, ZNF112, EIF4A1, PRKD3, PARPBP, XPO5,
POLA1, DDX3X, NLE1, TCERG1, APC, LEMD3, ZNF473, USP32P2, FEM1B, ZNF510, MTMR4, KIF20B, TPP2, NOC3L, LIN28B, FAT3, WDR88, MKI67, TXNDC16, RNF169, SOCS7, KCNG3, ARL5B, CCDC138, ZBTB24,
SASS6, FAM184A, RAB39A, FANCD2, ZNF324, CHD1, SKIC3, USP45, CDK12, NUP133, WDR33, FOXB1, ISL2, ZNF805, ANKRD27, NEDD1, RMND5A, NDC1, KNTC1, RP11-564D11.3, ZNF567, ELL3, INTS2, FAM169A, TOP2A,
MTX3, RPRM, URI1, IGF2BP1, CEBPG, ZNF792, TARBP1, LRP3, ZSCAN12, ZNF530, LATS1, SIX4, PHF3, GPR151, CDK1, PCDH7, GREB1L, CNNM1, C6orf120, TRRAP, HAUS1P3, PAX3, DNA2, CEP295, TTK,
ZNF223, ERCC3, PRPF39, TAF2, RP11-746P2.3, TNPO1, ZNF283, PIGW, DGKE, DHX9, ATP11C, MIER3, GEMIN4, ZNF318, PKDREJ, ALMS1, ZNF460, USP37, TEX15, G2E3, HRK, NEMP1, CAND1, ZSCAN20, HEATR1,
SP9, DEPDC1, SRPK1, PFAS, NUP50, SYNCRIP, MED23, MCM9, G3BP1, PDCD2L, BCLAF1, GXYLT1, CTC-455F18.3, ZNF142, RAD18, ZMYM1, SELENOI, ZFR, NKX2-4, FASN, RP5-862P8.2, PRDM13, CLTC, ZNF887P, NAA25
